Transcription factor: ASCL2 (achaete-scute family bHLH transcription factor 2)
Species: Homo sapiens
Database: ChEA3 tissue library, lung
Content: genes co-expressed with the factor in samples of this tissue

Co-expressed genes (300):
POU2AF2, AVIL, BMX, NMU, TRPM5, ESPN, IRAG2, POU2F3, RBM38, PLEKHG5, RGS13, UBE2QL1, RSPO4, RP11-640N20.6, IGSF21, OLIG2, RIMBP2, TAS1R3, MYB, KCNQ4, SKOR1, CHAT, PSD2, RP11-83M16.4, KIF1A,
RP11-834C11.12, RP11-555K2.2, IL17RB, TAS2R42, SRL, DDX1, CHRNB2, TAS2R38, HOXC5, IGHVII-60-1, HOXC4, RP11-434C1.4, CBLN2, HMX2, GNAT3, DMRT2, RP4-604G5.3, HMX3, HEPACAM2, MYCN, RASSF6, EMILIN3, DGKZ, CLPSL2, LRRC14B,
DPYSL3, GNG13, OLIG1, AZGP1P1, OGDHL, RASD2, NBAS, B4GALNT4, TMPRSS3, KCNH2, HES6, CERS6, HPCA, NEB, MSTN, GAL, CUX2, ACTL6B, CACNA1B, SHISA7, NXPH4, TLX1, TNFRSF25, SEMA6C, CHN2,
RAB39A, NKAIN1, PELI2, FOXN4, SYT6, ABCB10P1, DPYSL5, TMEM229A, TAS2R8, FOXI1, SH2D6, PDZD4, HMGB1P1, LZTS1, BRSK2, BMP7, HCN3, GRIK5, USP28, DSCAML1, NMNAT2, RP11-350D17.3, SCRT1, ANKRD13B, HOXA10,
ARHGEF19, EFNA3, NCAM1, KCNB2, ISM2, BX842568.2, SEPTIN3, RIMS3, CELF3, GPR12, TMEM178B, CCDC92B, MAP7D2, EN2, KRT40, SYNDIG1, CRHR2, MNX1, ESPNP, SEC14L1, MARCKSL1, CDKN1C, PTPRT, PPM1E, SCRT2,
H2BW1, NEFH, OR7E99P, ARHGAP33, TFDP1, CDK5R2, XKR7, HS6ST3, ALKAL1, GPC2, RCOR2, GAL3ST3, VPS26B, MT3, MAZ, DUX4L27, NRXN2, WASF1, PODXL2, MTMR2, ATF5, STMN3, JPH3, FAM222A, PDCL2,
IGSF9, ABCC8, IL13RA1, TAS1R1, ANKRD63, SLC18A3, MEX3A, ART5, CRMP1, KCNJ4, RP1-302G2.5, PRB2, MTSS1, PCDHB5, HOXD3, HTR3E, DGKI, KCNC1, TSHZ1, POU4F1, GID8, DRD2, LINGO1, TAS2R10, KCNIP4,
MAPK8IP2, CPLX3, RCBTB1, MGAM2, SMG7, SLIT1, RAB11FIP4, DLGAP3, AASDHPPT, APOBEC1, YBX1, YWHABP1, ARNT2, GDAP1L1, TENM4, CYP4F32P, MAGEA9B, GLB1L2, FAT3, SOHLH1, ANO7, PROX1, JAG2, ANP32E, DLAT,
ACAP3, GJC3, TMEM121B, SLC6A10P, PLEKHB1, KDM4A, VENTXP5, SELENOV, HLA-DPB2, PIDD1, HDAC2, UBTF, GLS2, THAP12, TSPOAP1, SOBP, KLHDC7A, MAST2, NAP1L4, LHFPL4, PLPPR1, BCL2, HOXD13, NKX2-4, CELSR3,
CTNNA2, COL27A1, CHRM4, SRCIN1, AC152010.1, APBA2, TAFA3, LARGE2, RAD21, ELOVL2, GDI1, WNK2, PDX1, SBK1, SOWAHA, GAB2, PEX5L, KIF5A, MTCO2P12, TMEM179, SIX2, KCNH3, FBXO41, TUBB2B, TBX1,
OR5BH1P, MYT1, AC018641.7, SCML2, FEZF1, TEX14BP, MCM2, NCAPD3, SCGB1D2, CBFA2T2, SNX18P8, HOXA9, COL11A2, VANGL2, CNIH2, TP73, RP11-958N24.2, CHDH, KCNH4, CLRN3, REC8, HRH3, PARP1, BRSK1, ACTG1P22,
RAC3, UBE2SP2, LOC102724560, HOXC6, HOXC12, POU3F2, SS18L1, VWDE, KCNA2, LYPLA1, TBX3, CBS, DLL1, SLC37A4, HOXC10, HOXD9, GPHRB, COL9A3, IGSF9B, P2RX2, RTN4R, SNRNP200, HMGN2, KLHDC3, ATAD2
